GO term: clathrin-dependent endocytosis
Species: Schizosaccharomyces pombe
Database: Gene Ontology annotations
Description: An endocytosis process that begins when material is taken up into clathrin-coated pits, which then pinch off to form clathrin-coated endocytic vesicles.
Identifier: GO:0072583
Synonyms: clathrin coated pit-dependent endocytosis; clathrin-mediated endocytosis; CME
Parent terms: is a receptor-mediated endocytosis
Child terms with annotated genes: clathrin coat disassembly (1)
Aspect: biological process
Evidence codes: EXP inferred from experiment; IBA biological aspect of ancestor; IC inferred by curator; IEA electronic annotation; IGI genetic interaction; IMP mutant phenotype; ISO sequence orthology; ISS sequence or structural similarity

Genes annotated directly (33):
- aly3 (arrestin-related substrate adaptor Aly3): involved in, IMP (happens during cellular response to nitrogen starvation) PMID:34028542
- pub1 (HECT-type ubiquitin-protein ligase E3 Pub1): involved in, IMP PMID:24454826; IMP PMID:24876389
- pal2 (pal1 family early clathrin mediated endocytosis factor, meiosis specific Pal2): involved in, ISO PMID:30679249
- arc5 (ARP2/3 actin-organizing complex subunit Arc5): involved in, IC PMID:18640983
- ubc4 (ubiquitin-conjugating enzyme Ubc4): involved in, IMP PMID:24454826
- clc1 (clathrin light chain Clc1): involved in, IGI with apl3 PMID:26749213; IBA
- rcr1 (protein Rcr1): involved in, ISO PMID:32421152
- any1 (arrestin-related substrate adaptor Any1): involved in, IMP PMID:24876389
- end4 (clathrin adaptor End4): involved in, IMP PMID:15300681; EXP PMID:37831774
- ent1 (epsin): involved in, IMP PMID:15659877
- apl1 (AP-2 adaptor complex subunit Apl1): involved in, IC
- yap18 (ENTH/VHS domain protein): involved in, IEA; IBA
- aps2 (AP-2 adaptor complex subunit Aps2): involved in, IC; IEA
- myo1 (myosin I myo1): involved in, IMP PMID:18346214; IMP PMID:19808887; IMP PMID:21832151
- ucp7 (UBA/TPR/DNAJ domain protein Ucp7): involved in, IBA
- dip1 (endocytosis protein Dip1): involved in, IMP PMID:21620704
- mug137 (BAR adaptor protein Mug137): involved in, ISS
- ubi1 (ubiquitin-60S ribosomal protein L40 fusion protein): involved in, IMP PMID:24454826
- fim1 (fimbrin): involved in, IMP PMID:21832151
- myo52 (myosin type V): involved in, IC
- act1 (actin): involved in, IMP PMID:16141239
- arc4 (ARP2/3 actin-organizing complex subunit Arc4): involved in, IC PMID:18640983
- apm4 (AP-2 adaptor complex subunit Apm4): involved in, IBA
- apl3 (AP-2 adaptor complex subunit Alp3): involved in, EXP PMID:26749213; IEA; IBA
- wsp1 (actin assembly factor): involved in, IMP PMID:21620704
- arp3 (ARP2/3 actin-organizing complex actin-related protein subunit Arp3): involved in, IC
- scd1 (RhoGEF Scd1): involved in, IMP PMID:11042180
- arp2 (ARP2/3 actin-organizing complex actin-related protein subunit Arp2): involved in, IMP PMID:16141239
- arc1 (ARP2/3 actin-organizing complex WD repeat subunit Sop2): involved in, IC PMID:18640983
- SPOM_SPBC19C2.10 (BAR adaptor protein): involved in, ISS
- arc2 (ARP2/3 actin-organizing complex subunit Arc34): involved in, IC PMID:18640983
- arc3 (ARP2/3 actin-organizing complex subunit Arc21): involved in, IMP PMID:21449051
- gef1 (RhoGEF for Cdc42 (Gef1)): involved in, IMP PMID:30709916

Genes annotated directly: involved in, ISO (17):
- aly1 (arrestin-related trafficking adapter)
- aly2 (arrestin Aly1-like protein)
- any2 (arrestin-related substrate adaptor Any2)
- bzz1 (diacylglycerol-binding protein Bzz1)
- chc1 (clathrin heavy chain Chc1)
- ede1 (EPS15 repeat-containing family actin cortical patch component protein)
- end3 (actin cortical patch component End3)
- irc6 (recombination protein Irc6)
- lsb4 (actin cortical patch component Lsb4)
- lsb5 (protein lsb5)
- mug170 (arrestin family membrane adaptor Mug170)
- rod1 (arrestin/PY protein 1)
- shd1 (Sla1 family protein Shd1)
- SPOM_SPBC557.05 (arrestin, meiosis specific)
- syp1 (cytoskeletal protein Syp1)
- vps1 (dynamin family protein Vps1)
- vrp1 (verprolin)
